Organism: Homo sapiens
Source: Enrichr library Virus-Host PPI P-HIPSTer 2020
Set type: human proteins that interact, or are predicted to interact, with a virus or viral protein
Resource: http://phipster.org/

Genes (34):
ARHGEF4 ARRB2 ATM BAG3 BRCA1 CD8A EGFR ELAVL1 EP300 ESR1 EZR FN1 GRB2 GSK3B HSP90AA1 HSP90AB1 HSPA5 ITGA4 LILRB1 MSN NPM1 PFAS RB1 RBL1 RBL2
SNRPE SRC STAT1 STAT3 SUMO2 TARS1 TP53 TRIM28 VCAM1

Gene set: Norovirus Hu/GII.4/NIHIC28.4/2012/USA protein p48 (gene: POL)
